Organism: Mus musculus
Source: Alliance of Genome Resources disease annotations
Evidence codes: IEA electronic annotation

Associated genes (1):
- Arv1 (ARV1 homolog, fatty acid homeostasis modulator): implicated via orthology, IEA based on ARV1 (Hsa), ARV1 (Sce)

Disease: developmental and epileptic encephalopathy 38
A developmental and epileptic encephalopathy characterized by onset of seizures between 4 and 7 months of age, severely impaired global development, hypotonia with poor head control, and visual inattention that has material basis in homozygous or compound heterozygous mutation in the ARV1 gene on chromosome 1q42.
Identifier: DOID:0080417
Synonyms: DEE38; early infantile epileptic encephalopathy 38; EIEE38; glycosylphosphatidylinositol biosynthesis defect 23; GPIBD23
Parent terms: is a early infantile epileptic encephalopathy; is a autosomal recessive disease; is a developmental and epileptic encephalopathy; is a Glycosylphosphatidylinositol Deficiency
